Organism: Homo sapiens
Source: Harmonizome dataset GeneRIF Biological Term Annotations
Set type: biological term
Association: gene-biological term associations from literature-supported statements describing functions of genes
Measurement: association by literature curation

Genes (113):
- ADA (adenosine deaminase)
- AKT1 (AKT serine/threonine kinase 1)
- ALK (ALK receptor tyrosine kinase)
- ALOX5 (arachidonate 5-lipoxygenase)
- BCL6 (BCL6 transcription repressor)
- BIRC5 (baculoviral IAP repeat containing 5)
- CA9 (carbonic anhydrase 9)
- CALB2 (calbindin 2)
- CALCA (calcitonin related polypeptide alpha)
- CASP3 (caspase 3)
- CASP7 (caspase 7)
- CD3E (CD3 epsilon subunit of T-cell receptor complex)
- CD47 (CD47 molecule)
- CDH1 (cadherin 1)
- CDK1 (cyclin dependent kinase 1)
- CDKN1B (cyclin dependent kinase inhibitor 1B)
- CDKN2A (cyclin dependent kinase inhibitor 2A)
- CEACAM5 (CEA cell adhesion molecule 5)
- CLEC7A (C-type lectin domain containing 7A)
- CORO1C (coronin 1C)
- CTNNB1 (catenin beta 1)
- CTSD (cathepsin D)
- CXCL12 (C-X-C motif chemokine ligand 12)
- CXCL5 (C-X-C motif chemokine ligand 5)
- CXCL8 (C-X-C motif chemokine ligand 8)
- EGFR (epidermal growth factor receptor)
- ENTPD1 (ectonucleoside triphosphate diphosphohydrolase 1)
- ERBB2 (erb-b2 receptor tyrosine kinase 2)
- FAS (Fas cell surface death receptor)
- FBXO11 (F-box protein 11)
- FGF2 (fibroblast growth factor 2)
- FHIT (fragile histidine triad diadenosine triphosphatase)
- FN1 (fibronectin 1)
- GATA3 (GATA binding protein 3)
- GSK3B (glycogen synthase kinase 3 beta)
- ICAM1 (intercellular adhesion molecule 1)
- IFNG (interferon gamma)
- IL10 (interleukin 10)
- IL16 (interleukin 16)
- IL17A (interleukin 17A)
- IL1B (interleukin 1 beta)
- IL6 (interleukin 6)
- IL9 (interleukin 9)
- IRF4 (interferon regulatory factor 4)
- KPNA2 (karyopherin subunit alpha 2)
- KRT19 (keratin 19)
- KRT5 (keratin 5)
- LOXL4 (lysyl oxidase like 4)
- MAPK1 (mitogen-activated protein kinase 1)
- MAPK14 (mitogen-activated protein kinase 14)
- MAPK3 (mitogen-activated protein kinase 3)
- MIR198 (microRNA 198)
- MMP10 (matrix metallopeptidase 10)
- MMP2 (matrix metallopeptidase 2)
- MMP3 (matrix metallopeptidase 3)
- MMP7 (matrix metallopeptidase 7)
- MMP9 (matrix metallopeptidase 9)
- MS4A1 (membrane spanning 4-domains A1)
- MSLN (mesothelin)
- MUC1 (mucin 1, cell surface associated)
- MUC16 (mucin 16, cell surface associated)
- MUC4 (mucin 4, cell surface associated)
- MUC5B (mucin 5B, oligomeric mucus/gel-forming)
- MYC (MYC proto-oncogene, bHLH transcription factor)
- NCAM1 (neural cell adhesion molecule 1)
- NFKB1 (nuclear factor kappa B subunit 1)
- NKX2-1 (NK2 homeobox 1)
- NOS2 (nitric oxide synthase 2)
- NOTCH1 (notch receptor 1)
- NPPB (natriuretic peptide B)
- PABPC1 (poly(A) binding protein cytoplasmic 1)
- PAX2 (paired box 2)
- PAX8 (paired box 8)
- PCNA (proliferating cell nuclear antigen)
- PGA5 (pepsinogen A5)
- PGC (progastricsin)
- PIK3CA (phosphatidylinositol-4,5-bisphosphate 3-kinase catalytic subunit alpha)
- PML (PML nuclear body scaffold)
- PTEN (phosphatase and tensin homolog)
- PTGDS (prostaglandin D2 synthase)
- PTGS2 (prostaglandin-endoperoxide synthase 2)
- PTPN6 (protein tyrosine phosphatase non-receptor type 6)
- RNASE3 (ribonuclease A family member 3)
- SAA1 (serum amyloid A1)
- SCGB2A2 (secretoglobin family 2A member 2)
- SELPLG (selectin P ligand)
- SLC2A1 (solute carrier family 2 member 1)
- SMAD2 (SMAD family member 2)
- SMAD4 (SMAD family member 4)
- SPP1 (secreted phosphoprotein 1)
- STAT3 (signal transducer and activator of transcription 3)
- TERT (telomerase reverse transcriptase)
- TGFBR1 (transforming growth factor beta receptor 1)
- TIMP1 (TIMP metallopeptidase inhibitor 1)
- TIMP2 (TIMP metallopeptidase inhibitor 2)
- TLR1 (toll like receptor 1)
- TLR3 (toll like receptor 3)
- TLR4 (toll like receptor 4)
- TLR7 (toll like receptor 7)
- TLR8 (toll like receptor 8)
- TLR9 (toll like receptor 9)
- TNF (tumor necrosis factor)
- TNFRSF8 (TNF receptor superfamily member 8)
- TP53 (tumor protein p53)
- TP63 (tumor protein p63)
- VEGFA (vascular endothelial growth factor A)
- VKORC1 (vitamin K epoxide reductase complex subunit 1)
- WIF1 (Wnt inhibitory factor 1)
- WT1 (WT1 transcription factor)
- WWOX (WW domain containing oxidoreductase)
- XBP1 (X-box binding protein 1)
- XIAP (X-linked inhibitor of apoptosis)
- XPA (XPA, DNA damage recognition and repair factor)

Gene set: effusion
